vasopressin signaling pathway via receptor type 2
Homo sapiens, Rat Genome Database Pathway Ontology annotations

Vasopressin signaling via receptor type 2 plays a central role in water homeostasis by regulating the translocation of Aqp2 channel. The receptor couples to Gs alpha subunit leading to activation of adenylyl cyclase, production of cyclic AMP and triggering of protein kinase A (PKA) signaling pathway. PKA regulates both the translocation and the expression of the channel.

Identifier: PW:0000713
Parent terms: is a vasopressin signaling pathway
Evidence codes: EXP inferred from experiment; IEA electronic annotation; ISO sequence orthology; TAS traceable author statement

Genes annotated directly (14):
- ADCY6 (adenylate cyclase 6): TAS PMID:18431594; IEA from KEGG; ISO PMID:15579502; 1 more
- AKAP7 (A-kinase anchoring protein 7): TAS PMID:18431594; ISO PMID:15037626
- AQP2 (aquaporin 2): TAS PMID:18431594; IEA from KEGG; ISO PMID:15037626; 2 more
- AVP (arginine vasopressin): TAS PMID:14624682; TAS PMID:18431594; IEA from KEGG
- AVPR2 (arginine vasopressin receptor 2): EXP from SMPDB; TAS PMID:14624682; TAS PMID:18431594; 2 more
- GNAS (GNAS complex locus): EXP from SMPDB; TAS PMID:14624682; TAS PMID:18431594; 3 more
- MYO5B (myosin VB): TAS PMID:18431594
- PDE4D (phosphodiesterase 4D): TAS PMID:18431594
- PRKACB (protein kinase cAMP-activated catalytic subunit beta): EXP from SMPDB; IEA from KEGG
- RAB11A (RAB11A, member RAS oncogene family): TAS PMID:18431594; IEA from KEGG
- RAB11FIP2 (RAB11 family interacting protein 2): TAS PMID:18431594
- SIPA1 (signal-induced proliferation-associated 1): TAS PMID:18431594
- SNAP23 (synaptosome associated protein 23): TAS PMID:18431594
- VAMP2 (vesicle associated membrane protein 2): TAS PMID:18431594; IEA from KEGG

Genes annotated directly: EXP from SMPDB (4):
- ADCY2 (adenylate cyclase 2)
- FSHR (follicle stimulating hormone receptor)
- GNB1 (G protein subunit beta 1)
- GNG12 (G protein subunit gamma 12)

Genes annotated directly: IEA from KEGG (36):
- DYNC2H1 (dynein cytoplasmic 2 heavy chain 1)
- ARHGDIB (Rho GDP dissociation inhibitor beta)
- CREB3 (cAMP responsive element binding protein 3)
- AQP4 (aquaporin 4)
- DCTN1 (dynactin subunit 1)
- ADCY3 (adenylate cyclase 3)
- CREB3L3 (cAMP responsive element binding protein 3 like 3)
- PRKX (protein kinase cAMP-dependent X-linked catalytic subunit)
- DCTN6 (dynactin subunit 6)
- RAB5B (RAB5B, member RAS oncogene family)
- STX4 (syntaxin 4)
- DYNC1I1 (dynein cytoplasmic 1 intermediate chain 1)
- AQP3 (aquaporin 3 (Gill blood group))
- ADCY9 (adenylate cyclase 9)
- DYNC1LI2 (dynein cytoplasmic 1 light intermediate chain 2)
- DYNC1H1 (dynein cytoplasmic 1 heavy chain 1)
- DCTN4 (dynactin subunit 4)
- RAB5C (RAB5C, member RAS oncogene family)
- DYNLL2 (dynein light chain LC8-type 2)
- DYNLL1 (dynein light chain LC8-type 1)
- DYNC1LI1 (dynein cytoplasmic 1 light intermediate chain 1)
- DCTN5 (dynactin subunit 5)
- CREB1 (cAMP responsive element binding protein 1)
- DYNC2LI1 (dynein cytoplasmic 2 light intermediate chain 1)
- RAB11B (RAB11B, member RAS oncogene family)
- CREB5 (cAMP responsive element binding protein 5)
- CREB3L1 (cAMP responsive element binding protein 3 like 1)
- RAB5A (RAB5A, member RAS oncogene family)
- ARHGDIA (Rho GDP dissociation inhibitor alpha)
- DCTN2 (dynactin subunit 2)
- CREB3L2 (cAMP responsive element binding protein 3 like 2)
- PRKACA (protein kinase cAMP-activated catalytic subunit alpha)
- PRKACG (protein kinase cAMP-activated catalytic subunit gamma)
- CREB3L4 (cAMP responsive element binding protein 3 like 4)
- NSF (N-ethylmaleimide sensitive factor, vesicle fusing ATPase)
- DYNC1I2 (dynein cytoplasmic 1 intermediate chain 2)
